GO term: gamma-tubulin binding
Species: Schizosaccharomyces pombe
Database: Gene Ontology annotations
Description: Binding to the microtubule constituent protein gamma-tubulin.
Identifier: GO:0043015
Synonyms: gamma tubulin binding
Parent terms: is a tubulin binding
Aspect: molecular function
Evidence codes: IBA biological aspect of ancestor; IEA electronic annotation

Genes annotated directly (1):
- mod21 (gamma tubulin complex GCP5 subunit Mod21): enables, IBA

Genes annotated directly: enables, IEA; IBA (4):
alp16, alp4, alp6, gfh1
